ligand-gated sodium channel activity
Gallus gallus, Gene Ontology annotations

Enables the transmembrane transfer of a sodium ion by a channel that opens when a specific ligand has been bound by the channel complex or one of its constituent parts.

Identifier: GO:0015280
Parent terms: is a sodium channel activity; is a ligand-gated monoatomic cation channel activity
Child terms with annotated genes: kainate selective glutamate receptor activity (3); pH-gated sodium channel activity (2)
Aspect: molecular function
Evidence codes: IBA biological aspect of ancestor; IEA electronic annotation; ISS sequence or structural similarity

Genes annotated directly (7):
- ASIC1L (acid-sensing ion channel 1 like): contributes to, IBA
- ASIC4 (acid sensing ion channel subunit family member 4): contributes to, IBA
- ASIC5 (acid sensing ion channel subunit family member 5): contributes to, IBA
- CATSPER4 (cation channel sperm associated 4): enables, IEA
- GRIN1 (glutamate ionotropic receptor NMDA type subunit 1): enables, IEA
- SCNN1A (sodium channel epithelial 1 alpha subunit): contributes to, IBA; ISS | enables, IEA
- TPCN2 (two pore segment channel 2): enables, IBA; IEA

Genes annotated directly: contributes to, IBA | enables, IEA (5):
ASIC1, SCNN1D, ASIC2, SCNN1G, SCNN1B

Further genes annotated to more specific terms (3):
- GRIK1 (glutamate ionotropic receptor kainate type subunit 1)
- GRIK3 (glutamate ionotropic receptor kainate type subunit 3)
- GRIK4 (glutamate ionotropic receptor kainate type subunit 4)
